Organism: Caenorhabditis elegans
Source: Alliance of Genome Resources disease annotations
Evidence codes: IEA electronic annotation

Associated genes (1):
- aipr-1 (AIP/AIPL N-terminal FKBP-type PPIase domain-containing protein): implicated via orthology, IEA based on AIP (Hsa)

Disease: pituitary adenoma 1
A pituitary adenoma characterized by different types of familial or sporadic pituitary adenomas that has material basis in heterozygous mutation in AIP on chromosome 11q13.2.
Identifier: DOID:0112009
Synonyms: AIP-RELATED DISORDERS; PITA1; pituitary adenoma 1, multiple types
Parent terms: is a pituitary adenoma
